Gene list: GOBP_SECONDARY_METABOLIC_PROCESS
Species: Homo sapiens
Database: MSigDB 2026.2.Hs, GO biological process
Description: secondary metabolic process
Exact source: GO:0019748

Members (58):
ACMSD AKR1A1 AKR1B1 AKR1B10 AKR1C1 AKR1C2 AKR1C3 AKR1C4 AKR7A2 AKR7A3 AKR7L APPL1 ARL1 AS3MT ASIP ATP7A BDH2 CBR4 CDH3 CITED1 CTNS CYP1A1 CYP1A2 CYP1B1 CYP2A13
CYP2A6 CYP2A7 CYP2D6 CYP2W1 CYP3A4 CYP3A5 DCT FMO1 FMO2 GIPC1 GSTA5 HEMK2 MC1R MFSD12 MGRN1 NFE2L2 OCA2 OPN3 PMEL POMC PRKCE RAB38 RAPGEF2 SLC45A2 SULT1C4
TRPC1 TYR TYRP1 UGT1A10 UGT1A7 UGT1A8 WNT5A ZEB2
